negative regulation of mononuclear cell proliferation (GO:0032945)
Homo sapiens, miEAA, GO Annotations indirect mature

microRNAs (24):
hsa-miR-509-5p hsa-miR-143-3p hsa-miR-509-3-5p hsa-miR-5011-5p hsa-miR-3941 hsa-miR-1184 hsa-miR-377-3p hsa-miR-4418 hsa-miR-4708-5p hsa-miR-335-3p hsa-miR-4775 hsa-miR-8485 hsa-miR-603 hsa-miR-3662 hsa-miR-7156-3p hsa-miR-190a-3p hsa-miR-4789-3p hsa-miR-362-3p hsa-miR-1252-3p hsa-miR-4789-5p hsa-miR-329-3p hsa-miR-4252 hsa-miR-6088 hsa-miR-4770
